Disease: Meckel syndrome 14
Species: Rattus norvegicus
Database: Alliance of Genome Resources disease annotations
Description: A Meckel syndrome that has material basis in homozygous or compound heterozygous mutation in the TXNDC15 gene on chromosome 5q31.
Identifier: DOID:0070703
Synonyms: MKS14; TXNDC15-RELATED CONDITION
Parent terms: is a autosomal recessive disease; is a Meckel syndrome
Evidence codes: IEA electronic annotation

Associated genes (1):
- Txndc15 (thioredoxin domain containing 15): implicated via orthology, IEA based on TXNDC15 (Hsa)
